Gene list: PMC7457324 F3
Species: Homo sapiens
Database: Enrichr library PFOCR Pathways 2023
Study: PMC7457324
Set type: genes read from a pathway figure of a published paper
Resource: https://pfocr.wikipathways.org/

Genes (12):
SAA2, SERPINA3M, SERPINA3, SERPINA3N, STAT3, HP, A2M, JAK1, JAK2, APCS, SERPINA3K, SERPINA3C
